FOXO3 (forkhead box O3) (part 2 of 3)
Homo sapiens, GTRD 20.06

Method: at least one ChIP-seq meta-cluster of the factor in the promoter, -1000 to +100 bp from the transcription start site

Bound genes, continued:
PTCH1 LFNG EIF2B3 BCAR1 DUSP10 ENSG00000233780 SAMD4B RARRES2 ERRFI1 SLC25A3 NETO2 UBE2L6 HMGCR C1QL4 AK4 C19orf67 NOL9 NOTUM SYPL2 AP003128.1 INPP5A ATP5F1B RAP1B FAM221B EPS8L3
PHOSPHO2 LOC124902860 TDP1 IFT20 SYNE1 STOML2 STAMBP ATP6V1H KLHL32 RAB11A ODAD4 RAB11FIP5 CHEK2 AC010336.1 BMS1P4-AGAP5 POLM ZMYM2 YWHAB ENSG00000152926 AOC4P ABCA7 HES1 MAST1 AGBL5 ZNF830
TRPM7 ITGB7 SRSF11 LINC01607 SOCS2 NOA1 GLOD5 PIP5K1C RPL30 FZD5 CSNK1A1 ENSG00000255234 SREK1 MALSU1 NOSIP CRY1 DNAAF11 NINJ1 MECP2 MIR300 FAM86HP TENM3 LRRC41 OTUD7B CLSTN1
MTMR12 SLC25A39 PLXDC1 RNH1 MLKL C19orf48P CEP85 NELFA TMEM182 MAP3K6 LOC101928796 DDX11L5 TMEM42 FLJ38576 LGALS3 SMIM14-DT TUBA3GP DPM1 NSG2 PPIP5K2 C2orf42 ADK ENSG00000280717 TNFAIP1 UNC13D
EMSY-DT TUBGCP2 SNIP1 KBTBD6 TSPAN3 ZNF468 SLC25A26 CLCC1 AC009720.1 ATP5MC2 ENSG00000272524 EVL MAGOH-DT ACTG1 VGF H2AC16 TPRG1L AIRIM RWDD2A CORO7-PAM16 VRTN DMXL2 PRPSAP1 ETFA AC026458.2
ENSG00000264443 ZNF326 NDST1 CDH22 MAMDC4 PMS2 TMEM167B NT5DC1 HSD17B7 ATOH8 PGD ACBD5 MIPEPP3 IFNGR2 CORO1B ENSG00000249898 METTL15 NSMCE4A STIP1 MED13L LYZ AL021878.2 ENSG00000223725 RBMX SP6
RHOQ ENSG00000227790 TMEM242 CASKIN2 RBM48 SLC45A4 TEX10 IFT38 XPO1 TNFRSF10D TRMT2A SEPTIN7P9 KLC2 KRIT1 HJV ELK4 ALKBH7 ENSG00000163602 CFAP69 HES6 IFI30 C1QTNF1 RNMT ABCC6P1 ENSG00000220412
MRPL23-AS1 ANKRD11 DHRS3 ENSG00000267416 FBXO4 ZBED8 GATC ZBTB44-DT RHNO1 TRAPPC13 AL356488.2 ENSG00000234509 PSPH ENSG00000248015 GOLGA8B SDAD1 LRP6 EID2B ZNF76 NSUN4 BRD9 AC106739.1 SMIM5 MIR130AHG AC118553.1
BAG5 CABP1 ZBTB17 KLHL36 ENSG00000268107 ZNF148 PPP6C RDH11 SMIM24 DCUN1D5 GKAP1 CDKL1 RPL36AP27 ASPSCR1 DYNLL1 EIF2A TRPC1 SLC11A1 AL160291.1 KAT6B SOX9 STMN1 ZFAND2B H1-3 KNSTRN
ZCWPW1 PTPN9 PLEKHG4 LINC00870 DHRS4L1 PLEKHG5 TMEM214 GLI2 BACC1 EXOC6B CNP C20orf96 TAF12 TMED2 NIF3L1 ENSG00000253257 AC242426.3 ANP32A MCPH1-DT C10orf88 LAMTOR5 ERN1 NUDT1 TOLLIP-DT TRIM65
POMGNT1 MALT1 PTCD2 CSKMT AGBL5-AS1 ELOC VANGL2 SLC27A1 PDPK1 TXNRD1 TTC28 HERPUD1 CDR2 PIK3CD-AS2 MAPKAP1 UQCRQ ZNF592 CRPPA-AS1 TNS3 P4HA1 GSTZ1 CYGB SP5 OCEL1 DAGLA
SURF1 PBK ERLIN2 AL121759.2 AC009403.2 FAM21EP RGS14 HSD17B11 ZNF721 PLEKHA7 AC004771.4 PDCD7 AL132801.1 BRF1 SNAPC3 PANK3 RAE1 AL136301.1 MDK AC006076.1 GTF2F2 AC005342.1 ATG4A EXTL3 NIPAL3
ENSG00000237298 ENSG00000004866 MRO NQO2-AS1 TMEM208 TTC1 SLC40A1 SLC24A1 SRP54 GAD1 TBX6 AL513320.1 SPATA2L VTN AC015849.2 CHMP6 TJP3 ENSG00000267751 EPS8L1 RASSF5 ENSG00000225446 CEP112 MIR1205 UROC1 TNRC6B
KIF18B AC016405.2 AC078929.1 FLVCR1-DT MIR145 RPL13P5 NACC1 ENSG00000257830 RWDD4 ZNF256 ITPR2 KRT18 HDAC7 BTG2-DT SLC35A3 ZSWIM4 PFDN5 TKT CS MRPL22 PRDX3 MBD3L1 BIRC5 ZC3H15 EIF3K
ANKS3 ATF1 WHSC1L2P DGAT2 LDB1 LINC00229 PUF60 AC254629.1 PRAME-AS C2CD3 APC2 ATAD2B IGSF23 CSTF3-DT MICU3 B4GALT1 STXBP5 MIR4664 AHI1 BRME1 ENSG00000279068 SEC22A CIAO2B NUDCD2 LITATS1
KIF3B RAB27A ISOC2 POLR3H MYCNOS RSAD1 ZNF620 AL139120.1 KLHL22 SCN1A RUNDC3A TMEM67 AC005332.1 ENSG00000258665 ENSG00000265758 ENSG00000261420 SPPL3 ECHDC2 DIABLO NPM2 MYO15A TAS1R1 ELMOD3 MRPL41 ERCC4
SNPH AL590714.1 AC009309.1 ENSG00000270316 MAP1LC3B ETNK2 AC011815.1 MEAF6 WDHD1 ADRM1 CARMIL2 JAG1 CDK6 LCORL SERTAD2 VPS72 ESR2 AL158152.2 LOH12CR2 WDR7 ENSG00000233396 PHF7 LARGE1 PAXBP1 ANKRA2
SLC6A13 PGAM1 PRRC2A ENSG00000227702 UPF2 VPS18 GORASP1 PEMT LACTBL1 HCN3 KEAP1 BST2 CCNC RBM26-AS1 ORC2 RNA5SP429 STAG2 SLC7A6OS PAWR SLC4A8 CLDND1 ZNF775 ZNF383 ZFP36 TBC1D16
GART DSP-AS1 CNBD2 FOXL1 PRR14L GAPDH BANF1 NUP205 ENSG00000272657 ENSG00000236021 ZMAT3 CENPH IKZF3 KGD4 PDIA6 MIA3 GPR199P GUSBP5 ENSG00000262001 IST1 SERPINA3 AC110769.1 GNA12 SLC39A9 PALB2
TMEM267 CCDC40 GDE1 SMG8 YDJC HSP90B1 SHQ1 HDDC2 SMAD7 ZNF233 SMAD4 ENSG00000258999 TNS1 ENSG00000275646 H2BC17 CDK13 RPL23AP82 H2AC1 C6orf62 TMA16 HK2-DT KCTD16 SUPT16H NEDD4 AURKB
ZNF584 TMED7 INHBE URI1 MS4A3 DPP9 BTF3 TSR2 MFN2 NOP10 ACTR6 DYNC1LI1 PARP2 PUS7L CDC6 YARS1 ENSG00000248161 DAB2IP GPBP1L1 POM121 AC136618.1 GPCPD1 ALG11 ENSG00000262879 ZBTB41
LINC02275 FOXK2 MUL1 AIFM2 ZKSCAN4 ENSG00000273432 LYPLA2 DHX16 AADACL3 PPP1R15A CNPY4 SUSD2 CDC23 KDELR2 CTTN ENSG00000270084 LOC100507250 VSNL1 RUVBL2 SYTL1 CNKSR1 KLHL9 ITGB2 AC092720.1 HM13-IT1
ENSG00000280671 ZNF691 NAA80 STK3 WRN MIR7-3 EXOSC9 APAF1 SLC25A17 ARHGEF11 QDPR TRIP4 HSD11B1L ENSG00000275294 DCP1B SEC24B VILL NCAPH2 LSAMP H3-3A THADA PRMT7 CPSF7 MRPL39 ENSG00000226864
PLAAT5 ARRDC2 CENATAC TAF4B CHADL ZNF600 IFI27L1 ETHE1 MRPL14 SULF2 LINC02901 AL121820.2 ZEB1-AS1 ENSG00000272693 ANKRD13B CUTC CCZ1 MFSD12 AC012358.3 VPS45 ENSG00000251461 FBXL3 AC021016.3 METRNL ENSG00000233246
AC022511.1 ATXN1 JRK PRMT3 UBA6-DT FBXL15 LDLRAD4 FAM131C SLC4A11 CCT8 AC007834.1 CERCAM TMEM259 MIR5591 ENSG00000229666 GEMIN6 DLX6 SGCE MACROH2A1 CASP8 IFIH1 DNAAF9 EDC4 TRGV4 MRPS6
PAXIP1 GLS TMX1 POLR2K CTNNB1 IQCC TMEM9 RNF2 AL161668.1 CALD1 SPNS1 STX3 MED14 POLA2 ENSG00000253852 NPRL3 ERH CAPNS1 SEC11A MCM8-AS1 MELTF MMUT ENSG00000261094 SLC25A5 ORC3
AL513211.1 ARHGEF39 ACTMAP WRAP53 GSN SLC4A8-AS1 BCL10 TRIP13 ENSG00000278050 PCNX1 ENSG00000256206 HEATR1 MTRF1L MED13 LINC02008 ENSG00000196605 LINC02458 EXTL1 MICU1 TSC22D4 HSD17B1-AS1 ENSG00000259579 OGG1 CUL4B HNRNPA1
PHF1 ZC3H4 PFKL SNX14 ENSG00000229931 SLC26A11 ADAP2 RABGGTB USP22 POLH CTNNBL1 FCSK LOC105371062 FZD7 ATL1 UTP25 ZFAND4 KIAA2013 EXOSC4 ENPP3 LEPR PTPA MYRFL OSBP2 BOD1
FXN LOC105376060 CFDP1 BORCS8 MFAP3 SMOC1 LINC03146 AC126696.1 CPSF6 DMAP1 CDKN3 ENSG00000273257 HEBP2 MSX1 ENSG00000251279 TRGV7 LIG3 TUBE1 ENSG00000245904 SSH1 PRKCH HSPBAP1 SETD3 ZFP90 CACNB3
MIR17HG CCDC138 CCDC22 MTF1 ZNF528 CASP6 CFAP184 PLK2 ENSG00000261431 TTC19 APC LOC105372295 ZDHHC24 BOD1L1 BARHL1 TRIM33 PNPT1 ENSG00000215483 PLEKHM3 TMEM170B ENSG00000280893 NFAT5 POGLUT1 CEMP1 ENSG00000223734
UCK1 AC116036.2 POLR1F LRRC20 MESP2 PRKCSH AP3S2 NACA RAB10 ASNSD1 HAUS5 EFCAB10 KRT19 DHPS SACK1A GNG2 ENSG00000251151 RBSN PUM2 MRPL55 ENSG00000261348 RETSAT ENSG00000197943 TYW5 FNBP1
SLC39A8 ASPH PDZK1 SLC71A3P PCDHGB7 AHR MTHFD1L PKN1 ENSG00000232334 BICRAL TTC21B LINC00607 HMGCL KCNQ2 RHCE WASHC4 RPL18 RNU5E-1 SAP30-DT ENSG00000230121 ENSG00000279744 TMEM161A SUB1 DLC1 LRRFIP1
ENSG00000266950 TRAPPC10 BBX HSPB6 DHRS4L2 CD68 LOC102724087 TCTN3 CDK11B LINC02226 OXTR COMMD2 CPNE3 GLMN FBXO17 WDR82 SAP25 AC128709.3 EIF4A2 LOC100652758 EXOC3L1 RASIP1 SPATA13 UBE2K HIPK1
BNIP1 ENSG00000261202 GSTCD AL161772.1 RC3H1 ELOVL1 KHK EYA3 ENSG00000254610 AC005280.1 HEATR5A SDHAP1 USP30 LIN7A LINC01116 CIRSR TOLLIP RHPN2 PAFAH1B2 AC021549.1 ENSG00000245750 HOOK3 IL12A-AS1 GCLM ARHGEF3
ROBO3 MRPS35 RAD9A ENSG00000255575 COMMD10 ENSG00000215878 ACP2 AP000894.4 SMAD5 PLXNC1 AC083880.1 SSUH2 WDR26 KIAA0232 ZNF823 TENT5A ENSG00000214900 COMMD7 MPP1 BLTP2 RAB14 FAM131B-AS2 LINC-PINT PIPOX PURG
RHOD PRRG2 CBFA2T3 TMEM184A MTMR1 PIP4K2A IL17RC MRPL54 C18orf32 RNF157-AS1 STAT4-AS1 STARD13 ENSG00000253428 LOC124904890 GDF5 LOC100505985 ZBED3 RIN2 LINC02991 C4orf33 NOC2L CRIM1-DT CCDC124 MRPL53 AC137630.3
KDM2A ISCA2 ZNF569 POLR2C ISM1 POLR2J4 ENSG00000282804 CUTALP HMGB2 DEPP1 RNF139 HNMT HLA-F-AS1 CALM2 LINC00528 PXMP2 U2AF2 ENSG00000148362 UGT2B7 SHF MTHFSD POLR2E POLR3GL AC108868.2 MIR4276
SEC61B HJURP ZNF2 MAP4K1 HCG15 LOC124904411 RPL29 RASSF3-AS1 NEMP2 TNRC6C-AS1 GLDC LOC105371773 COPB2 UBTF UBN2 AGRN DUBR PSMD7-DT ENSG00000281938 KCTD2 SEC62 AL162231.2 CLN8 ABHD12 PLCH1
TMEM121 TXN2 FGD4 TBC1D13 KLHL7 CGB1 ESYT1 GINS4 C4BPB ZFX CDKL5 SLTM EXOSC3 TRIB2 ZAR1L ZNF362 IGLV6-57 HSPG2 IMP4 RALGAPA1P1 SERINC4 PRPF40A BCL7B MAP3K13 SIKE1
MYG1 TRPC4AP RBM47 PAH AL034428.1 NFATC3 PCNX4 ERMAP ENSG00000255292 ZNF138 ENSG00000231113 COL4A2 ATP5F1A ENSG00000281126 TFIP11 POLD4 HSPA8 CKS2 TIMM8B GRPEL2 TIGD2 MPC2 IGDCC3 ADHFE1 BX323046.1
C5orf47 PROCA1 LRIG2 USP9X PRIMPOL ENSG00000213160 ENSG00000273701 AGK KCTD5 ENSG00000228933 C12orf60 ENKD1 TERC ENSG00000276784 LZTS2 RABIF TBC1D10A DCTN6 WDR89 PCBP4 SPC24 SLC26A6 NBAS CWC27 ENSG00000255835
GPHN SNORD95 DGUOK PHYH PDXDC2P CIDECP1 RNPEP CTBP1-DT SELENOH PPP2R5D MINCR MLST8 YEATS4 SKP2 RBM27-POU4F3 ENSG00000145979 GLOD4 GPX2 SMO HEMGN TTC33 ENSG00000259685 RNF139-DT VAMP4 RBPJL
GEN1 SMG9 RAMAC CCDC134 PCSK6 TPM1 PRO1804 IQANK1 PLOD1 DIPK1A KBTBD11-OT1 PRKCE SPIN4 PRR5 SUOX CEP57 DNAJC14 GPR108 GLRX2 TSLIG2 AC137590.2 FAM120AOS EIF4EBP2 SCRT1 MYO5A
PRKCD THPO MED4 TBL2 TOR3A AC125494.1 HVCN1 ENSG00000260249 KDM5C KLK2 SMIM14 ECI2 CDT1 TPRKB ATP6V0C PIK3R1 PRPF38B SPTB FOXJ1 ISYNA1 RPS16 CEP78 TPPP MAML2 TUBB3
AP006287.2 CWF19L1 ELP6 NREP POLR3G ARHGAP21 UNC50 BAK1 CNGA1 EXOC5 ENSG00000237126 EIF1AD EPHA1 ARHGAP32 PRR11 PKDCC ZNF354A ENSG00000233203 ENSG00000279609 PPFIBP2 G6PC3 UBR3 DORIP1 CYFIP1 ENSG00000255585
NDUFAB1 ATG14 ALG6 SPTAN1 MAGIX HSD17B7P2 RPL34-DT SNAPC4 PCGF6 PKIB MED17 EPCIP-AS1 ZNF429 C6orf120 ANKRD52 DNAJA3 TECPR2 ENSG00000224897 TSTD3 PCYT1A OTUD3 ENSG00000225808 CAD SMAD3 MXRA7
AGFG1 TMEM223 NCBP2 ZNF100 ZDHHC20 LSG1 PRAME GPT2 LMX1B-DT ALDH18A1 DYRK4 CACTIN MANEA VMAC SELENOF TINAGL1 AHNAK DANCR SP3 FUZ AP002433.1 ENSG00000273269 RSPH3 TAF5L TM4SF1-AS1
AKAP1-DT EXOSC10 CYB5R4 EMP2 CUEDC2 MIR7-3HG BCAM TMEM120B DOCK1 ENSG00000267740 SMARCAL1 LOC124900275 MRPL2 NHLRC3 ENSG00000267477 UBL7 ANKIB1 PHLPP1 TMEM179B CP BLTP3B URB2 CBX5 HMG20B SCAI
DDR1 ENSG00000259347 MATCAP2 CCT7 NKAPP1 AC100791.3 OGFOD3 LHFPL5 ENSG00000268400 PSMC2 DNAAF3 KBTBD7 BTBD10 SEPTIN7-DT PMF1-BGLAP KBTBD4 TBX21 LINC02800 RABL2B ENSG00000255568 HOXB2 NFIX ACTN3 RFT1 ENSG00000278013
ING3 CD101-AS1 MTCP1 PPP1R12A AL391069.3 PCBD2 TRGV1 UQCC1 METAP1 AC020910.5 SBDSP1 PPM1A MTARC2 ENSG00000271938 ROPN1L DYNC1LI2-DT MCUR1 H2AC6 DPP8 BCL6 LINC02733 NOCT ZNF25 ZNF675 RNF25
GGH MICALL2 TFR2 TLE1 LRRC14 FILIP1L SNORA48 RABGGTA LINGO1 ALKBH4 TOR1AIP2 ENSG00000277072 EXT1 CBX4 ZC3H7A ENSG00000272822 AL136141.1 HASPIN PRMT1 NMT2 HEY1 AC010976.1 PPP1R9B MXD1 ENSG00000270549
PLSCR4 EGFR-AS1 PTRH1 FAM53B SENP1 PSMA1 ENSG00000274430 DOCK6 NFKBIE SLC35B1 RNA5SP324 RGS3 ENSG00000196826 PITPNC1 SAE1 ENSG00000247324 PRICKLE1 TBC1D8-AS1 AL691482.3 AL139286.2 MYRF TEX14BP AC145285.2 MED15 AGBL2
DBF4 SEPTIN8 MEX3A EIF1B ENSG00000281010 AC092944.1 LGALS7B NOL7 AC084082.1 ANKRD23 COMTD1 LINC01635 FCHSD2 POMZP3 HELZ TRIP10 SRD5A3-AS1 RAB17-DT ENSG00000269038 CLK3 UBAC1 ID3 VAT1L GLRA1 RSU1
KPNB1 SPAG8 BUD31 CNTRL CEP135 WRAP73 ISL2 DHX8 CTDNEP1 YIPF5 PRDX5 FGA DDX11L10 AL050320.1 ADARB1 DOK1 NORAD GORASP2 ELOB ETS2 CYP2J2 H3C10 PLEKHA8 EIF4A3 SULT1A1
SMARCD1 WFS1 PDIA3 ENSG00000282827 UTP11 CTBS TCP1 LOC124906195 SPATA20 AL157400.5 CD59 EXOSC2 TRMT112 CD37 ZNF766 IRF5 EP400P1 UGDH AL023803.3 TNPO1 PCLO ENSG00000165121 ENSG00000218617 KRAS FLVCR1
CNOT11 PIN4 KATNIP AC005523.1 PGBD5 GRAMD1A MYO15B UBA3 ADD3 EP400 ZNF282 EPC1 VPS4B NLGN2 LOXL3 AC134772.1 LINC00652 PKD1L2 IPO9-AS1 ENSG00000235501 PHLDA1 PEX16 RFC3 IFT74-AS1 PLSCR1
HDAC5 PHF10 NOP16 ZNF473 TMEM272 ENSG00000261691 TOX4 ENSG00000259826 AKAP5 ARFGAP2 DDX24 AC242426.2 MGRN1 CYTH1 TOMM40 CTPS1 SNHG10 TXNDC12 TNFAIP2 JADE3 ZSCAN31 EEF1AKMT3 ILRUN RMC1 ABITRAM
C22orf46P COA5 BSN-DT MTX1 AP003031.1 ATOSA FANCG CNTNAP2 HSPA6 SETD6 ZNF410 STX1A COA1 BLOC1S3 NDUFA6 UNC45A AC233992.1 FBXW9 MICOS10 CRYZ AL450468.2 PTK2 AC008115.1 PCDHGB1 LINC02950
ZNF232-AS1 RNF13 ATG9B SVBP IDH3G TEX9 PIGQ SLC2A10 TAF1D SUMO4 RHOBTB2 DCAF15 AC006449.6 ESPN FSAF1 POLRMT AP2S1 ECI2-DT ENSG00000258325 AXIN1 PGAM5 CRELD2 EIF2D UXT ABHD3
LCDR SNORD48 RBM15 EPS8 TMEM230 GBA1 TXN CHRD MCU LRP4 GSK3B-DT METTL5 RPS3 IFT46 P4HB NR2F1-AS1 SSB GATD3 ENSG00000278400 DDB1 TMEM14B-DT SEC23IP LOC730668 CDR2-DT ENSG00000226580
ENSG00000181222 SDK1 AANAT RTBDN NCAPD3 METTL21A GANC RAB11FIP2 CST9 ENSG00000250299 APPL2 RPL28 MKNK2 MATN3 ASB8 ADGRG1 ZNF845 FBXO21 ZC3H3 VKORC1 TMEM59L SNORD15A ENSG00000254192 H2AC15 PET100
MANEA-DT ADNP IL1B ENSG00000272057 RNF216P1 CA11 ENSG00000259354 IL40 MAML3 LINC01623 AC013546.1 WWC2 GAN ENSG00000264538 EPB41L4B PROZ RPN1 FAM86FP RABEP2 NADK EEPD1 RNVU1-26 MAN2C1 ENSG00000197912 GYPB
ZNF852 CENPBD1P ELP1 SEPTIN11 PSMD8 CEP170B DIMT1 SPINT2 PPFIA3 LOC107984643 ARL6IP6 ENSG00000177418 LYPLAL1-DT POTEF TIGD1 NME1 GPATCH3 FAN1 SSH2 SLC2A3 COCH IRGQ CPT1A CBX7 NBPF1
ENSG00000235494 POLD1 PITX3 PYCR1 POLR2J3-UPK3BL2 LINC02453 IMMT COX7A2 GRK3-AS1 IHH SNORA73B LNCATV CSTF3 PIK3AP1 SEL1L LMO7-AS1 LAS1L YBX3 RAB35 ENSG00000269646 RPL24 TSR1 SNRPA1-DT SNHG5 RPL4
KMT5B RPS11 NDUFA6-DT RAB11FIP4 FTCD NUDT16-DT RBM17 LDLRAP1 RPS27L DNAJC7 FAM114A2 H2BC3 MAB21L4 ADNP-AS1 AC005786.2 ZNF75D PTPRO FAXDC2 RPS26 ENSG00000228274 SFSWAP LINC01276 MAD2L1BP AC026691.1 PNRC1-DT
ARG1 TMEM220-AS1 BAG4 SUCLA2 NR2F1 HSF2BP AC064807.3 ZMYM4 CCDC106 RN7SKP175 RNF145 CHILL1 SLC11A2 H2BC14 CCDC78 RNF215 POR MDM2 SNHG20 TAB1 POLR3B ENSG00000223401 ENSG00000228782 PKM ALKBH8
CREG1 AZIN1 PASK MAT1A ENSG00000265818 METTL25B NIT1 MRPL3 AC104534.1 CAPRIN1 DCAKD IGFBP1 AZI2 MIR5188 PANK1 SLC35D1 MPST CAPS2 ANKRD36 LINC02579 TMEM200A WDR11 PSMF1 PDXDC2P-NPIPB14P MIR4795
UBXN6 TMEM140 DEPDC4 AL139384.2 C2CD4A AKAP11 AL139230.1 GPD1L TRAPPC11 AL360012.1 THAP7-AS1 RPP30 CLU PFDN2 ENSG00000274322 MIR2113HG TRMT5 SERGEF VGLL4 ENSG00000256372 PCF11 CRIP1 TRMT6 STK32C MRPL15
IRX3 PDCD6IP CNN3 WDPCP SWI5 C17orf75 PRKCG RPS24 SYPL1 TMEM126A SAXO1 AP003068.1 TP53I11 SLC39A5 EVA1A-AS SPATA2 SPOCD1 VTA1 EIF4G2 ENSG00000225975 TIPARP PABPC4 GRIPAP1 FAM174C MED18
ARMH3 WAS AC082651.4 SYTL5 AC243965.2 CATSPERD CHRNB1 RPS12 BMAL2 TMEM278 SKP1 MAGED1 DRC9 ST7-OT4 RARS1 MLEC OSGEPL1-AS1 ARMC1 IRF2BPL AC011445.2 KAT8 AC103952.1 DIRC3 AC084211.1 GLUD1
KARS1 RBM45 CCNB2 PPP5D1P SCGN RPL13 ATRX HOXB5 SPTBN4 USP54 LOC105374308 PUM3 BKGD ZMYND12 MIR6068 SYF2 LOC124906712 JKAMP RPRD2 JADE2 ENSG00000249650 ROR1 ENSG00000248235 UNKL DHDH
GFM1 ZNF66 GPR155 ATP13A3 LDHD PRAG1 ENSG00000237643 SEMA4G MCM2 STK16 ADRA1D AC087289.2 NTHL1 SCAMP3 ANAPC11 PKIG DPH7 CYP7A1 IGF2R TFIP11-DT PEX2 DDX19A-DT MAK16 CDC37 METTL3
HOXA13 TMEM266 MYL12-AS1 ENSG00000176700 NUP93-DT ALDH2 TAF4 CEP170 PKP2 TEN1-CDK3 KDSR KDM4A FAM217B LCK RIT1 HNRNPH1 ENSG00000245910 DGCR2 WDR53 GCA AC010333.3 MAP2K5-DT ENSG00000237799 ENSG00000119812 PDLIM2
RTCA SPTLC1 METTL14-DT ENSG00000212978 PLEKHO1 GLTP RNU6-169P IDH3B REEP5 IGF1R PCNT PRKRIP1 SPPL2A SECISBP2 TBC1D14 ZER1 MAPT KIAA0825 RPL23A SKA3 UBA1 SRSF7 MIR5091 BCRP8 PTK7
ENSG00000280151 TECPR1 EIF4A1 AC079174.1 RAD52 UBE2V2 ADM2 TTPAL LIMK2 NT5C3B ARSG UGT2A3 STX5-DT MIB1 ENSG00000237027 C9orf72 SEH1L PPP1R16A DNTTIP1 MIR5588 S100Z CPT1B CFAP119 ENSG00000267760 ENSG00000263809
CLCN5 CYP2U1 ENSG00000273189 ANKRD17 MED29 TMTC2 MIR3912 ENSG00000257327 MPHOSPH10 AP001107.2 MRM2 LOC124904613 ENSG00000258101 PRKAR1B FCHSD1 RPL37A-DT ZBTB5 ANXA3 ENSG00000257433 TIGD5 APOL6 ALB RMND1 FAM120A C9orf43
USP1 SCP2 C11orf65 CEP162 FRS3 ALDH1B1 JPT1 ECPAS ARSF RNU4-1 BIN3 ECHDC1 CREG2 MRPS2 N4BP2L2 MIR4441 TRIM41 CIMIP6 NATD1 EFHC1 TYK2 PRPF8 NEK7 RPS27 METAP1D
PEX3 AC067750.1 AL354813.1 TUBA4A FAM13B HSPA9 PIGB CISD1 DAP DCTN5 AC069213.1 ZNF396 AGAP1-IT1 MED1 ATG2A EML3 PDLIM1 AC134312.6 FANCE ENSG00000231304 RRP1 SLC25A40 HEXIM1 NOG RNU2-63P
NGLY1 TF ACTR2 ZBED1 TCF7 NRBP1 WASF2 NRARP NKAIN4 HPS4 REV1 PCDH9 ARMC7 H2AC21 CHCHD3 NCOA3 MYH9 RASSF8-AS1 ZNF547 SEPTIN1 FDFT1 VDAC2 PISD ENSG00000281501 SLC25A47
CFAP99 ZFP14 ZFAND2A NOP56 ENSG00000252192 PYGL AL353732.1 CFAP97P1 GGPS1 RBCK1 PKN3 LINC01260 NCOA4 PRDM4 TESK2 PEBP4 RORA-AS1 PUSL1 PRKAG1 ZNF449 ATAD3A CDKN2C PPP1R3G ENSG00000223653 CHDH
AL807757.2 ENSG00000271443 LTBR HABP4 GPR35 WBP4 LSM10 ARL15 H1-4 NLRC4 IK MTCO3P47 LRRC28 RHEBL1 KCNC3 CENPW ASGR1 LINC00620 RAPGEF1 AC007952.4 TXNRD3 MRPS17 ATAD3B ENSG00000124593 IFT56
RMND5B LINC00339 FNDC3A ZNF558 MAPK12 SNRPG GNB5 RRP7BP SPMIP4 NOL4L USP15 SPRYD4 MECOM FAM76A SMURF2 SORBS2 ENSG00000280734 BMS1 USP2-AS1 C8orf58 MRPL13 ADAM11 SPRYD7 RGS19 ENSG00000282278
MED16 ENSG00000231160 MSL2 H2AZ1 VCL FRAT2 WRNIP1 H2AX SEC23A-AS1 CA2 COX15 GLRX3 LCMT1-AS1 AL033504.1 ZNF649 IPO9 HDGF CETN3 JUP SLC37A4 LINC01124 STOML1 WWC2-AS1 CPED1 PROS1
PARGP1 ZC3H6 ENSG00000246250 FBXO31 SLC22A23 PHF19 CFAP53 IKBKG INTS13 ADCY10 ZNF700 RUSC1 PARK7 LAMB2 TRAPPC2L RFFL ENSG00000283590 CCND3 ECH1 ENSG00000268750 DRC3 ERGIC3 HNRNPUL1 NMT1 ZNF615
CDC16 MARCHF7 CLTC RUSF1-DT TRAPPC6A EFCAB12 PLEKHM1P1 TTC12-DT LMO7 ECT2 SYS1 ENSG00000248821 ANKRD13D CHMP5 LOC100128770 IFTAP ENSG00000255136 ILK TSNAX-DISC1 ENSG00000240429 NCOR2 DDX39B TMEM63B PCIF1 NUP35
CACNA1G ENSG00000262294 RPL26L1 EMC4 TMEM18 TUBA1B ZMIZ1 NSD2 CST3 PLPP5 IBTK PPM1G B4GALT6 ENSG00000239969 TMTC4 BORCS5 TACR1-AS1 H2BC4 IFT25 NABP1 ZNF280A CAPN1-AS1 DLAT EMX1 TRRAP
NUDT6 PML FAM20A ZNF692-DT SCNN1D ZBTB9 ZNF284 NAAA UHRF2 RNU1-38P AC104662.2 SELENOW STK4-DT GRN ZBTB10 SNORD104 BLVRB DOP1B TLK2 C8orf82 RNA5SP283 NOS3 ACSL6-AS1 DPY30 COXFA4
MPHOSPH8 RWDD3-DT LGR4 TMEM35B LOC105369147 LOC105371762 DENND10 SELENOT SETD5 AC129492.2 ENSG00000256035 PART1 EDEM1 UTS2B TLE3 BCAS4 LINC00467 ARRDC1 PROSER1 LINC01767 H2BC12 HYOU1 GTF2A1 TRIO KLF11
SEPSECS ATP1A1 KRABD4 SHLD3 ARPC5L AQR KRT8P12 NFE2L1-DT RGMB-AS1 CCDC174 NDRG2 IMMP2L DEPDC7 DFFB NME4 ANKRD6 PIGA SOX9-AS1 LRRC42 TERF2 LYPD5 HSPA1B ENSG00000279140 EIF2AK3-DT STPG1
FREM1 ANKRD13C PARP12 BRWD1 RNY4P10 EEF1E1 AC008443.4 COX17 FOXJ2 ZNF551 ENSG00000259316 MTMR3 RCC2 RNF185 RRP12 ARID1A GALNT1 USP40 HIP1R H4C4 VESTAR ENSG00000255508 PLPP6 CSGALNACT2-DT CKMT2-AS1
ZNF837 STAR CCDC83 ASL GLG1 POM121C USP10 LRRC40 RPS15A DUT-AS1 SCMH1-DT CDK6-AS1 DAG1 PDP2 NRSN2 PPM1J KANK1 SPEF2 ENSG00000256594 COPB1 CWF19L2 EFNA1 REPIN1 USH1G ENSG00000229947
ENC1 SIRT6 RNF43 PRTG ZNF426 B4GALNT3 MRPL58 ASTE1 RPRD1B HS2ST1 AC073508.3 BAG1 ZNF875 TNFRSF6B ENSG00000267228 HPF1 SUCLA2-AS1 PDXP PGM3 ASB9 MYORG UBE2E1 ATP11A DQX1 CLN8-AS1
LDLR POLB CLIC4 GPHA2 HARBI1 AC004233.2 PTGR3 PARN METTL17 RPL37A ABAT KLF13 ERVE-5 STEAP2-AS1 MTBP GAREM1 SLC6A12 FLRT3 ENSG00000234350 SECISBP2L KCTD8 ITGA3 NEK11 CDC40 ENSG00000232987
ENSG00000233797 RNVU1-14 PLA2G6 AC027279.2 TRIB3 ENSG00000146147 SMC3 PHACTR2 SNRPD1 FIP1L1 CRKL USP25 KCNJ4 BAZ2A ZFPM1 REXO1 GPR137 NHERF2 ZNF433-AS1 CLCN3 BTAF1 OSTC MIR760 TKFC VAMP8
MEGF10 TRAF2 CHML GLUD1P3 LZTFL1 GNPAT ZMYM1 MLLT10 ACAD9 TATDN3 DGAT1 TOM1L2 LINC01431 ENSG00000227036 ABLIM3 SLC16A6 ENSG00000276302 BLOC1S6 ZBTB34 TICRR TSPAN4 ENSG00000258633 SNHG26 ZNF580 PRPSAP2
NT5DC3 RN7SL1 CYP46A1 ID1 ENSG00000263293 RAB7A ENSG00000236307 OBI1 PECR ENSG00000239985 PEX11B ENSG00000213946 AL022157.1 RNU1-6P SYT17 NMNAT3 ENSG00000270269 GTF3C3 ALDH6A1 BABAM1 SIDT2 CCDC25 SLC9A3P2 SCRIB TRAPPC8
ISCU ETFDH AL133396.2 CANX GSTM4 HRCT1 PIMREG BBS2 LOC100130612 ZNF7 MRPS12 TPM3 RNF130 GNAZ ZFPL1 IPO4 LTN1 PIERCE1 STAG3L3 EIF2AK1 SLC24A3 ENSG00000215464 ENSG00000158169 NOL3 ENSG00000261459
ZNF398 ZFTA UQCRB-AS1 PSMA4 SMIM15 ALOX12P2 SNORD3D ISG20L2 FBXO30 PTPN12 ARL6IP5 NSUN6 ARPC2 CAPN5 PTPN2 GEMIN8 ENSG00000259900 SNTG1 SNHG16 PLPP7 SDHAP2 ING1 PIP4K2C CRYZL1 NCAPG2
MAP3K11 COPB2-DT ZNF587B AC022146.2 SLC35E1 ENSG00000196096 LIFR-AS1 PGAP3 ITGAE EED GINM1 SARM1 TACC3 SMAGP CD19 SET THOC2 CDK8 FKBP10 MPRIP ELP3 CSE1L AC124067.4 AP000347.2 MALAT1
SELENOP MAPK6 ATP5PB ZNF526 ZNF419 IGF2BP3 BRF2 PPWD1 AC104564.3 DUS1L YWHAZ SMAD3-AS1 RBM33-DT GLUL HSPD1 RPL9 AMBRA1 ZC3H8 ARHGEF1 HOXA10-HOXA9 RPS19BP1 ACADL PCNA CNNM3 H3C8
ENSG00000267699 ENSG00000221990 ENSG00000198948 RBM27 LOC105370777 COG5 AC097532.2 AL109976.1 LINC01426 CMTM3 CWC25 ENSG00000251675 ENSG00000263307 LAMTOR5-AS1 FIZ1 C12orf43 AL163953.1 AFG3L1P MRPS16 PRODH2 TMEM167A FHIT DCUN1D4 MAT2A AC105020.6
NODAL PPP1R3B STK25 DLGAP4-AS1 PNMT CLIP1 C3 TM9SF1 PFAS GRK3 PRMT2 ENSG00000186854 CENPQ SLC71A2 HERC1 ENSG00000204055 FOSL1 INCA1 GASK1B PIP4P2 MYO1C AFP USE1 ENSG00000267321 F2
ZNF583 AC008434.1 DECR2 CCDC28A RPL13A RPUSD3 RFX7 CALML4 TTC39A MRPS21 PHLDB2 PTPN14 MSH5 ABHD2 CHIC2 WNT9B FUT5 AC243571.2 MBTPS1 MYL6 SNHG32 PEAK1 RBM33 AC092431.1 KRABD5
PRSS8 ATPSCKMT MRPL27 CTC1 TM4SF5 CHM FLYWCH1 MAP2K2 DLL4 ENSG00000234832 METTL27 RSBN1L SPECC1L-ADORA2A FAM229B SMPD4 RN7SL784P AC010761.5 LOC100505942 ZNF670 CFAP52 AASDHPPT QARS1 RNF213 GORAB-AS1 ENSG00000230310
CFAP65 SNRPN ATAT1 ENSG00000214265 RP9 SNRNP35 MMP14 NOMO3 LOC100996437 CXXC1 UHMK1 KCTD7 RRM2B ENSG00000064489 XTBD1 CDYL2 FBXO6 STAT3 DYNC1H1 WDR38 AP006621.4 SLC25A43 CCDC170 TUSC2 NKTR
SURF2 MED28 TLCD3B PNPO CWC15 ENSG00000225806 AC074286.1 AIMP2 SLC25A53 PUS1 DUSP16 ACSF3 LIMA1 DDX39B-AS1 TSPAN14 IFRD1 HEXD IRF9 ENSG00000224616 OAS3 AHSG RACGAP1 OTUB1 SULT2A1 ATP6V1G2
CHMP2B SERPINB6 CDC37L1 PCNP HCP5 MIR4515 MIR6089 SSX2IP POLR1C ENAH MARVELD2 OPN3 CATSPERG AGFG2 LOC105372705 GPATCH2L FABP1 UBASH3B ENGASE AC107884.2 CRAT INO80B-WBP1 ZNF483 CROCCP2 TTR
